# hemi-methylated DNA-binding (GO:0044729)

Organism: Homo sapiens
Source: miEAA, GO Annotations indirect mature

microRNAs (88):
hsa-let-7a-5p hsa-let-7b-5p hsa-miR-1-3p hsa-miR-10a-5p hsa-miR-10b-5p hsa-miR-1236-3p hsa-miR-124-3p hsa-miR-1266-3p hsa-miR-1285-3p hsa-miR-1292-3p hsa-miR-146a-5p hsa-miR-146b-5p hsa-miR-155-3p hsa-miR-15a-5p hsa-miR-16-5p hsa-miR-181a-2-3p hsa-miR-181a-5p hsa-miR-1827 hsa-miR-183-5p hsa-miR-191-5p hsa-miR-192-5p hsa-miR-193a-5p hsa-miR-196a-3p hsa-miR-212-3p hsa-miR-215-5p
hsa-miR-221-3p hsa-miR-2276-5p hsa-miR-302b-5p hsa-miR-302d-5p hsa-miR-3156-3p hsa-miR-3187-5p hsa-miR-340-3p hsa-miR-34a-5p hsa-miR-3613-3p hsa-miR-3685 hsa-miR-371a-5p hsa-miR-371b-5p hsa-miR-372-5p hsa-miR-373-5p hsa-miR-377-3p hsa-miR-3929 hsa-miR-4252 hsa-miR-4301 hsa-miR-4445-3p hsa-miR-4478 hsa-miR-4637 hsa-miR-4649-3p hsa-miR-4722-5p hsa-miR-4755-3p hsa-miR-4793-3p
hsa-miR-485-5p hsa-miR-487a-3p hsa-miR-498-5p hsa-miR-5003-5p hsa-miR-5006-5p hsa-miR-500b-3p hsa-miR-508-5p hsa-miR-5189-5p hsa-miR-532-3p hsa-miR-548al hsa-miR-612 hsa-miR-615-3p hsa-miR-616-5p hsa-miR-642a-5p hsa-miR-6512-3p hsa-miR-661 hsa-miR-665 hsa-miR-6720-5p hsa-miR-6777-3p hsa-miR-6808-5p hsa-miR-6827-3p hsa-miR-6849-3p hsa-miR-6860 hsa-miR-6884-5p hsa-miR-6892-3p
hsa-miR-6893-5p hsa-miR-7-5p hsa-miR-7152-5p hsa-miR-7159-3p hsa-miR-7160-5p hsa-miR-766-3p hsa-miR-7703 hsa-miR-8485 hsa-miR-877-3p hsa-miR-891b hsa-miR-9-5p hsa-miR-939-3p hsa-miR-940
